Organism: Homo sapiens
Source: Harmonizome dataset NURSA Protein Complexes
Set type: protein complex
Association: protein-protein complex associations by identification of protein in complex recovered using IP-MS
Measurement: protein complex by immuno-precipitation followed by mass spectrometry

Genes (42):
FXR1 HSPA8 TUBA1C SLTM PLOD1 TOP2A SPATS2 RPS8 MKI67 DDX21 SNRNP200 HSPA6 NOP2 HSPA5 FLNA PRSS50 TUBB HSPA2 NPM1 SPTY2D1 NUMA1 PCNA NUCLEOLIN TUBB2A HNRNPU
HSD17B10 TUBB6 POLDIP3 HSPA1B CDC5L MOSPD2 AHNAK RUVBL2 TUBA3E VCP CLTC TUBB4B NAT10 TOP2B SPAG7 RUVBL1 EEF1A2

Gene set: SC-56 (PCNA)
